hydrolase activity, acting on halide bonds, in C-halide compounds
Aspergillus nidulans FGSC A4, Gene Ontology annotations

Catalysis of the hydrolysis of any halide bond in substances containing halogen atoms in organic linkage.

Identifier: GO:0019120
Parent terms: is a hydrolase activity, acting on halide bonds
Child terms with annotated genes: (S)-2-haloacid dehalogenase activity (2)
Aspect: molecular function
Evidence codes: IEA electronic annotation

Genes annotated directly: enables, IEA (4):
ANIA_02361 ANIA_02539 ANIA_05830 ANIA_09518
